Gene list: Attention Deficit and Disruptive Behavior Disorders
Species: Homo sapiens
Database: Harmonizome dataset dbGAP Gene-Trait Associations
Set type: trait
Association: gene-trait associations curated from genetic association studies
Measurement: genetic association by data aggregation from genome-wide association and other genetic association studies

Genes (7):
- PAWR (pro-apoptotic WT1 regulator)
- KIRREL3 (kirre like nephrin family adhesion molecule 3)
- ATP8B1 (ATPase phospholipid transporting 8B1)
- MYRFL (myelin regulatory factor like)
- PKD1L2 (polycystin 1 like 2 (gene/pseudogene))
- PKD1L3 (polycystin 1 like 3, transient receptor potential channel interacting)
- RGL1 (ral guanine nucleotide dissociation stimulator like 1)
